Transcription factor: AGO1 (argonaute RISC component 1)
Species: Homo sapiens
Database: TransmiR v3, ChIP-seq

Level 1: binding at a predicted promoter (71):
- hsa-mir-20a
- hsa-mir-4321
- hsa-mir-583
- hsa-mir-4489
- hsa-mir-6131
- hsa-mir-1302-3
- hsa-mir-4444-1
- hsa-mir-4429
- hsa-mir-613
- hsa-mir-18a
- hsa-mir-6782
- hsa-mir-4672
- hsa-mir-92a-1
- hsa-mir-10396a
- hsa-mir-5707
- hsa-mir-6724-1
- hsa-mir-153-2
- hsa-mir-6886
- hsa-mir-1234
- hsa-mir-6724-2
- hsa-mir-6808
- hsa-mir-3193
- hsa-mir-6724-3
- hsa-mir-6757
- hsa-mir-10401
- hsa-let-7i
- hsa-mir-19b-1
- hsa-mir-3176
- hsa-mir-219a-1
- hsa-mir-6724-4
- hsa-mir-4530
- hsa-mir-3648-1
- hsa-mir-5047
- hsa-mir-4761
- hsa-mir-3064
- hsa-mir-6529
- hsa-mir-4793
- hsa-mir-17
- hsa-mir-6859-4
- hsa-mir-595
- hsa-mir-5093
- hsa-mir-6859-2
- hsa-mir-4686
- hsa-mir-3917
- hsa-mir-663a
- hsa-mir-3168
- hsa-mir-425
- hsa-mir-3140
- hsa-mir-191
- hsa-mir-8078
- hsa-mir-4292
- hsa-mir-3190
- hsa-mir-378i
- hsa-mir-4304
- hsa-mir-4503
- hsa-mir-6745
- hsa-mir-6732
- hsa-mir-5188
- hsa-mir-3188
- hsa-mir-3648-2
- hsa-mir-3187
- hsa-mir-19a
- hsa-mir-5587
- hsa-mir-3621
- hsa-mir-8089
- hsa-mir-5194
- hsa-mir-6730
- hsa-mir-551a
- hsa-mir-10396b
- hsa-mir-12136
- hsa-mir-1302-10

Level 2: binding at a promoter supported by high-throughput data (49):
- hsa-mir-3909
- hsa-mir-6759
- hsa-mir-937
- hsa-mir-939
- hsa-mir-4482
- hsa-mir-6747
- hsa-mir-1233-2
- hsa-mir-33a
- hsa-mir-6849
- hsa-mir-1233-1
- hsa-mir-6785
- hsa-mir-4655
- hsa-mir-7111
- hsa-mir-5001
- hsa-mir-150
- hsa-mir-4485
- hsa-mir-6882
- hsa-mir-6768
- hsa-mir-324
- hsa-mir-4512
- hsa-mir-6719
- hsa-mir-3939
- hsa-mir-647
- hsa-mir-3177
- hsa-mir-130b
- hsa-mir-3646
- hsa-mir-6514
- hsa-mir-135a-1
- hsa-mir-4647
- hsa-mir-6859-3
- hsa-mir-5695
- hsa-mir-3178
- hsa-mir-4658
- hsa-mir-301b
- hsa-mir-4457
- hsa-mir-6753
- hsa-mir-4498
- hsa-mir-6079
- hsa-mir-1273c
- hsa-mir-3132
- hsa-mir-3926-1
- hsa-mir-637
- hsa-mir-1914
- hsa-mir-600
- hsa-mir-7974
- hsa-mir-3173
- hsa-mir-6748
- hsa-mir-1539
- hsa-mir-4663
